Adipocyte, Skin
Mus musculus, CellMarker 2.0

Cell Ontology: CL:0000136
Papers: Distinct Regulatory Programs Control the Latent Regenerative Potential of Dermal Fibroblasts during Wound Healing. Cell stem cell 2020 (PMID 32755548) | BMP signaling: at the gate between activated melanocyte stem cells and differentiation. Genes & development 2020 (PMID 33184221)
Tissue: Skin
Condition: normal

Marker genes (2):
- Pdgfra (platelet derived growth factor receptor, alpha polypeptide): reported as CD140a; experiment (PMID 33184221)
- perilipin: experiment (PMID 32755548)
